# canonical glycolysis

Organism: Canis lupus familiaris
Source: Gene Ontology annotations
Aspect: biological process
Evidence codes: IBA biological aspect of ancestor; IEA electronic annotation

The glycolytic process that begins with the conversion of glucose to glucose-6-phosphate by glucokinase activity. Glycolytic processes are the chemical reactions and pathways resulting in the breakdown of a carbohydrate into pyruvate, with the concomitant production of a small amount of ATP.

Genes annotated directly (3):
- PFKM (phosphofructokinase, muscle): involved in, IBA; IEA
- PGAM1 (phosphoglycerate mutase 1): involved in, IBA; IEA
- PGAM2 (phosphoglycerate mutase 2): involved in, IBA; IEA

Genes annotated directly: involved in, IEA (7):
HK1, PFKL, A0A8I3PH64, TPI1, HK2, PFKP, PGK1

Identifier: GO:0061621
Parent terms: is a glucose catabolic process; is a glycolytic process through glucose-6-phosphate
